regulation of MAPK cascade (GO:0043408)
Homo sapiens, miEAA, GO Annotations indirect mature

microRNAs (674):
hsa-miR-375-3p hsa-miR-6832-3p hsa-let-7a-5p hsa-miR-544b hsa-miR-6779-5p hsa-miR-3663-3p hsa-miR-6778-5p hsa-miR-4481 hsa-miR-3160-5p hsa-miR-4722-5p hsa-miR-6890-5p hsa-miR-4739 hsa-miR-548l hsa-miR-6762-5p hsa-miR-6885-5p hsa-miR-5681a hsa-miR-129-5p hsa-miR-125a-3p hsa-miR-8085 hsa-miR-636 hsa-miR-93-5p hsa-miR-331-3p hsa-miR-5006-5p hsa-miR-506-3p hsa-miR-5692b
hsa-miR-3934-5p hsa-miR-548as-3p hsa-miR-3974 hsa-miR-2278 hsa-miR-3183 hsa-miR-193b-5p hsa-miR-6890-3p hsa-miR-6722-3p hsa-miR-6133 hsa-miR-145-5p hsa-miR-4284 hsa-miR-3646 hsa-miR-329-3p hsa-miR-4260 hsa-miR-3928-3p hsa-miR-664a-5p hsa-miR-3149 hsa-miR-340-3p hsa-miR-548aj-5p hsa-miR-500a-5p hsa-miR-1183 hsa-miR-670-5p hsa-miR-1238-5p hsa-miR-133b hsa-miR-378a-3p
hsa-miR-6721-5p hsa-miR-4723-5p hsa-miR-6860 hsa-miR-17-5p hsa-miR-526b-3p hsa-miR-137-3p hsa-miR-1256 hsa-miR-3153 hsa-miR-1908-5p hsa-miR-199b-3p hsa-miR-6744-3p hsa-miR-548az-3p hsa-miR-607 hsa-miR-96-5p hsa-miR-4273 hsa-miR-7112-3p hsa-miR-200b-3p hsa-miR-6808-5p hsa-miR-6512-3p hsa-miR-518a-3p hsa-miR-369-3p hsa-miR-5581-3p hsa-miR-4524a-5p hsa-miR-3120-3p hsa-miR-6811-3p
hsa-miR-548e-3p hsa-miR-4270 hsa-miR-5688 hsa-miR-372-5p hsa-miR-141-3p hsa-miR-24-3p hsa-miR-4646-3p hsa-miR-6819-3p hsa-miR-3667-5p hsa-miR-155-5p hsa-miR-4537 hsa-miR-603 hsa-miR-6768-3p hsa-miR-214-3p hsa-miR-541-5p hsa-miR-3187-5p hsa-miR-429 hsa-miR-4745-5p hsa-miR-224-3p hsa-miR-7111-5p hsa-miR-27a-3p hsa-miR-548g-5p hsa-miR-532-3p hsa-miR-6865-5p hsa-miR-495-3p
hsa-miR-663a hsa-miR-6745 hsa-miR-548aa hsa-miR-580-3p hsa-miR-3160-3p hsa-miR-497-5p hsa-miR-3157-5p hsa-miR-31-3p hsa-miR-30d-5p hsa-miR-6815-5p hsa-miR-1250-3p hsa-miR-124-3p hsa-miR-4500 hsa-miR-3613-3p hsa-miR-4263 hsa-miR-6740-5p hsa-miR-4735-5p hsa-miR-5572 hsa-miR-4762-5p hsa-miR-548z hsa-miR-940 hsa-miR-5694 hsa-miR-602 hsa-miR-6749-3p hsa-miR-9-5p
hsa-miR-3689b-3p hsa-miR-19b-1-5p hsa-miR-3679-5p hsa-miR-6845-3p hsa-let-7e-5p hsa-miR-3689a-3p hsa-miR-4714-5p hsa-miR-548x-5p hsa-miR-4743-3p hsa-miR-138-1-3p hsa-miR-548x-3p hsa-miR-92b-3p hsa-miR-3611 hsa-miR-202-5p hsa-miR-302c-5p hsa-miR-6855-5p hsa-miR-6833-3p hsa-miR-136-5p hsa-miR-3180-3p hsa-miR-106b-5p hsa-miR-1281 hsa-miR-6876-5p hsa-miR-5787 hsa-miR-766-3p hsa-miR-3614-5p
hsa-miR-224-5p hsa-miR-4779 hsa-miR-652-3p hsa-miR-4662a-5p hsa-miR-4709-3p hsa-miR-6835-3p hsa-miR-518d-3p hsa-miR-1285-3p hsa-miR-6780a-3p hsa-miR-558 hsa-miR-1236-3p hsa-miR-503-5p hsa-miR-200a-3p hsa-miR-450a-2-3p hsa-miR-3913-5p hsa-miR-520f-3p hsa-miR-3926 hsa-miR-4768-3p hsa-miR-4301 hsa-miR-3173-5p hsa-miR-371a-5p hsa-miR-3925-5p hsa-miR-4530 hsa-miR-6875-5p hsa-miR-488-3p
hsa-miR-25-5p hsa-miR-337-3p hsa-miR-15a-5p hsa-miR-4796-3p hsa-miR-548e-5p hsa-miR-7853-5p hsa-miR-1276 hsa-miR-5589-5p hsa-miR-524-5p hsa-miR-4435 hsa-miR-4757-5p hsa-miR-520d-3p hsa-miR-3158-5p hsa-miR-3622a-3p hsa-miR-373-3p hsa-miR-1305 hsa-miR-4804-3p hsa-miR-1224-3p hsa-miR-5196-5p hsa-miR-7109-5p hsa-miR-4438 hsa-miR-4793-3p hsa-miR-4302 hsa-miR-5197-3p hsa-miR-3190-3p
hsa-miR-4458 hsa-miR-1202 hsa-miR-1205 hsa-miR-1271-5p hsa-miR-582-5p hsa-miR-4519 hsa-miR-18a-5p hsa-miR-4510 hsa-miR-3179 hsa-miR-922 hsa-miR-26b-5p hsa-miR-1279 hsa-miR-1229-3p hsa-miR-425-5p hsa-miR-190b-5p hsa-miR-510-3p hsa-miR-4485-5p hsa-miR-4307 hsa-miR-3921 hsa-miR-3184-5p hsa-miR-7703 hsa-miR-433-3p hsa-miR-22-3p hsa-miR-504-5p hsa-miR-4696
hsa-miR-548ax hsa-miR-6778-3p hsa-miR-548aj-3p hsa-miR-100-5p hsa-miR-192-5p hsa-miR-1913 hsa-miR-6799-5p hsa-miR-4791 hsa-miR-1296-3p hsa-miR-616-5p hsa-miR-520e-3p hsa-miR-4684-5p hsa-miR-548t-5p hsa-miR-7156-5p hsa-miR-190a-5p hsa-miR-5687 hsa-miR-4652-3p hsa-miR-221-5p hsa-miR-4311 hsa-miR-129-2-3p hsa-miR-708-5p hsa-miR-146a-5p hsa-miR-1287-3p hsa-miR-411-3p hsa-miR-374b-3p
hsa-miR-7153-5p hsa-miR-3682-5p hsa-miR-6785-5p hsa-miR-4773 hsa-miR-345-3p hsa-miR-548az-5p hsa-miR-498-5p hsa-miR-10b-3p hsa-miR-4422 hsa-miR-4761-5p hsa-miR-4252 hsa-miR-544a hsa-let-7g-5p hsa-miR-3919 hsa-miR-200c-3p hsa-miR-2054 hsa-miR-1255b-5p hsa-miR-548ar-3p hsa-miR-520c-3p hsa-miR-302e hsa-miR-4731-5p hsa-miR-103a-3p hsa-miR-3122 hsa-miR-548aw hsa-miR-1277-3p
hsa-miR-658 hsa-miR-548an hsa-miR-130b-3p hsa-miR-3910 hsa-miR-5692c hsa-miR-216a-5p hsa-miR-500a-3p hsa-miR-501-5p hsa-miR-6769b-3p hsa-miR-320a-3p hsa-miR-4682 hsa-miR-3156-3p hsa-miR-7106-5p hsa-miR-548ah-5p hsa-miR-371b-5p hsa-miR-1321 hsa-miR-302c-3p hsa-miR-149-3p hsa-miR-98-5p hsa-miR-1185-5p hsa-miR-519d-3p hsa-miR-4525 hsa-miR-379-3p hsa-miR-6880-5p hsa-miR-3622b-3p
hsa-miR-7977 hsa-miR-4446-5p hsa-miR-215-5p hsa-miR-576-5p hsa-miR-335-3p hsa-miR-6779-3p hsa-miR-1-3p hsa-miR-4424 hsa-miR-548t-3p hsa-miR-519a-3p hsa-miR-6870-5p hsa-miR-324-5p hsa-miR-7109-3p hsa-miR-1253 hsa-miR-6803-5p hsa-miR-3185 hsa-miR-302a-3p hsa-miR-8485 hsa-miR-3125 hsa-miR-519b-3p hsa-miR-466 hsa-miR-380-3p hsa-miR-202-3p hsa-miR-4495 hsa-miR-3121-5p
hsa-miR-361-3p hsa-miR-589-3p hsa-miR-6754-5p hsa-miR-7114-3p hsa-miR-548c-3p hsa-miR-6834-3p hsa-miR-3117-5p hsa-miR-218-5p hsa-miR-190a-3p hsa-miR-4672 hsa-miR-513b-5p hsa-miR-4786-5p hsa-miR-122-5p hsa-miR-6802-5p hsa-miR-4766-5p hsa-miR-6849-3p hsa-miR-6872-3p hsa-miR-8063 hsa-miR-6758-3p hsa-miR-4324 hsa-miR-548aq-3p hsa-miR-6829-3p hsa-miR-6783-5p hsa-miR-1233-5p hsa-miR-4275
hsa-miR-34a-5p hsa-miR-4776-3p hsa-miR-671-5p hsa-miR-8073 hsa-miR-4648 hsa-miR-19b-3p hsa-miR-140-3p hsa-miR-30c-5p hsa-miR-4428 hsa-miR-92a-3p hsa-miR-6824-5p hsa-miR-1200 hsa-miR-7162-3p hsa-miR-19a-3p hsa-miR-183-5p hsa-miR-6513-5p hsa-miR-4653-3p hsa-miR-665 hsa-miR-30b-3p hsa-miR-4640-3p hsa-miR-1226-3p hsa-miR-3170 hsa-miR-3942-3p hsa-miR-6077 hsa-miR-27b-3p
hsa-miR-519c-3p hsa-miR-3074-3p hsa-miR-6791-3p hsa-miR-4756-3p hsa-miR-580-5p hsa-miR-520f-5p hsa-miR-6720-5p hsa-miR-3609 hsa-miR-548am-3p hsa-miR-518f-3p hsa-miR-1291 hsa-miR-101-3p hsa-miR-129-1-3p hsa-miR-4749-5p hsa-miR-373-5p hsa-miR-15b-5p hsa-miR-1277-5p hsa-miR-302d-3p hsa-miR-548n hsa-miR-8084 hsa-miR-5692a hsa-miR-6859-5p hsa-miR-3155a hsa-miR-6845-5p hsa-miR-3190-5p
hsa-miR-6805-5p hsa-miR-6507-5p hsa-let-7c-5p hsa-miR-1255a hsa-miR-5586-3p hsa-miR-6834-5p hsa-miR-3175 hsa-let-7i-5p hsa-miR-885-3p hsa-miR-486-3p hsa-miR-548f-5p hsa-miR-4706 hsa-miR-3605-5p hsa-miR-4778-5p hsa-miR-199a-3p hsa-miR-4695-5p hsa-miR-5585-5p hsa-miR-3689c hsa-miR-761 hsa-miR-764 hsa-miR-296-5p hsa-miR-125b-2-3p hsa-miR-204-5p hsa-miR-1273h-5p hsa-miR-7-2-3p
hsa-miR-6734-3p hsa-miR-7-1-3p hsa-miR-656-3p hsa-miR-6891-5p hsa-let-7f-5p hsa-miR-4723-3p hsa-miR-6827-3p hsa-miR-194-5p hsa-miR-660-3p hsa-miR-6840-3p hsa-miR-548bb-3p hsa-miR-3201 hsa-miR-363-5p hsa-miR-4753-5p hsa-miR-2117 hsa-miR-6127 hsa-miR-4756-5p hsa-miR-9500 hsa-miR-3934-3p hsa-miR-6780a-5p hsa-miR-4736 hsa-miR-5010-5p hsa-miR-548ay-3p hsa-miR-646 hsa-miR-545-3p
hsa-miR-181a-5p hsa-miR-3916 hsa-miR-6502-5p hsa-miR-548d-3p hsa-miR-877-5p hsa-miR-455-3p hsa-miR-6883-5p hsa-miR-222-3p hsa-miR-2116-3p hsa-miR-4668-3p hsa-miR-128-3p hsa-miR-548ap-3p hsa-miR-3126-5p hsa-miR-744-5p hsa-miR-18a-3p hsa-miR-1228-3p hsa-miR-6129 hsa-miR-5698 hsa-miR-5011-5p hsa-miR-193b-3p hsa-miR-3972 hsa-miR-101-5p hsa-miR-4313 hsa-miR-17-3p hsa-miR-7976
hsa-miR-3679-3p hsa-miR-612 hsa-miR-4728-5p hsa-miR-4457 hsa-miR-548j-3p hsa-miR-31-5p hsa-miR-3681-5p hsa-miR-3180 hsa-miR-520b-3p hsa-miR-4673 hsa-miR-6731-5p hsa-miR-579-3p hsa-let-7d-5p hsa-miR-625-5p hsa-miR-520g-3p hsa-miR-487b-3p hsa-miR-548ao-5p hsa-miR-20a-5p hsa-miR-624-3p hsa-miR-3196 hsa-miR-6499-3p hsa-miR-6789-3p hsa-miR-328-5p hsa-miR-548ae-3p hsa-miR-3619-5p
hsa-miR-522-3p hsa-miR-4645-5p hsa-miR-887-5p hsa-miR-20b-5p hsa-miR-4433b-5p hsa-miR-3671 hsa-miR-758-3p hsa-miR-1301-5p hsa-miR-298 hsa-miR-532-5p hsa-miR-4487 hsa-miR-6752-3p hsa-miR-134-5p hsa-miR-6873-3p hsa-miR-4720-3p hsa-miR-362-3p hsa-miR-3165 hsa-miR-4758-5p hsa-miR-3675-5p hsa-miR-221-3p hsa-miR-520h hsa-miR-548ac hsa-miR-4713-5p hsa-miR-383-5p hsa-miR-324-3p
hsa-miR-4524b-5p hsa-miR-4654 hsa-miR-126-3p hsa-miR-6847-3p hsa-miR-7-5p hsa-miR-4441 hsa-miR-4794 hsa-miR-4724-5p hsa-miR-508-5p hsa-miR-34b-3p hsa-miR-627-3p hsa-miR-548ah-3p hsa-miR-4698 hsa-miR-6730-5p hsa-miR-6809-5p hsa-miR-548at-3p hsa-miR-668-3p hsa-miR-6787-5p hsa-miR-3202 hsa-miR-630 hsa-miR-186-5p hsa-let-7b-5p hsa-miR-4476 hsa-miR-1301-3p hsa-miR-132-3p
hsa-miR-484 hsa-miR-6733-5p hsa-miR-548a-3p hsa-miR-518b hsa-miR-4744 hsa-miR-423-5p hsa-miR-564 hsa-miR-625-3p hsa-miR-4745-3p hsa-miR-1275 hsa-miR-148b-3p hsa-miR-6765-3p hsa-miR-219b-3p hsa-miR-3127-5p hsa-miR-9-3p hsa-miR-450a-1-3p hsa-miR-140-5p hsa-miR-4291 hsa-miR-548s hsa-miR-6877-3p hsa-miR-335-5p hsa-miR-648 hsa-miR-105-5p hsa-miR-3155b hsa-miR-4282
hsa-miR-96-3p hsa-miR-3194-3p hsa-miR-3662 hsa-miR-195-5p hsa-miR-5680 hsa-miR-194-3p hsa-miR-6086 hsa-miR-146b-5p hsa-miR-1180-5p hsa-miR-7846-3p hsa-miR-4775 hsa-miR-550b-3p hsa-miR-106a-5p hsa-miR-2276-3p hsa-miR-1468-3p hsa-miR-5189-5p hsa-miR-520d-5p hsa-miR-664b-3p hsa-miR-376c-3p hsa-miR-1207-5p hsa-miR-6502-3p hsa-miR-150-5p hsa-miR-1909-3p hsa-miR-6799-3p hsa-miR-6849-5p
hsa-miR-126-5p hsa-miR-4686 hsa-miR-4768-5p hsa-miR-802 hsa-miR-4653-5p hsa-miR-16-5p hsa-miR-661 hsa-miR-377-5p hsa-miR-3173-3p hsa-miR-6816-5p hsa-miR-6739-5p hsa-miR-3115 hsa-miR-6893-5p hsa-miR-6775-3p hsa-miR-548f-3p hsa-miR-302f hsa-miR-3163 hsa-miR-377-3p hsa-miR-518c-3p hsa-miR-4433a-3p hsa-miR-4742-5p hsa-miR-4665-5p hsa-miR-1538 hsa-miR-4799-5p hsa-miR-302b-3p
hsa-miR-6165 hsa-miR-1247-3p hsa-miR-4755-3p hsa-miR-372-3p hsa-miR-5700 hsa-miR-583 hsa-miR-411-5p hsa-miR-6512-5p hsa-miR-4763-3p hsa-miR-4687-5p hsa-miR-6832-5p hsa-miR-451b hsa-miR-605-5p hsa-miR-7852-3p hsa-miR-424-5p hsa-miR-3915 hsa-miR-595 hsa-miR-3133 hsa-miR-203a-3p hsa-miR-3714 hsa-miR-378a-5p hsa-miR-4769-5p hsa-miR-552-3p hsa-miR-548h-3p hsa-miR-1307-3p
hsa-miR-153-5p hsa-miR-4505 hsa-miR-196a-3p hsa-miR-760 hsa-miR-6751-5p hsa-miR-6516-5p hsa-miR-1184 hsa-miR-4781-3p hsa-miR-23b-3p hsa-miR-6081 hsa-miR-944 hsa-miR-4747-5p hsa-miR-4668-5p hsa-miR-3686 hsa-miR-6838-5p hsa-miR-6514-3p hsa-miR-383-3p hsa-miR-15b-3p hsa-miR-214-5p hsa-miR-4632-3p hsa-miR-520a-3p hsa-miR-3620-3p hsa-miR-3941 hsa-miR-6130
